Gene list: TG(22:1(13Z)/20:3n6/22:2(13Z,16Z))
Species: Homo sapiens
Database: Harmonizome dataset HMDB Metabolites of Enzymes
Link: http://www.hmdb.ca/metabolites/HMDB51721
Set type: metabolite
Association: protein-metabolite associations by manual literature curation
Measurement: association by literature curation

Genes (34):
- APOA1 (apolipoprotein A1)
- APOA4 (apolipoprotein A4)
- APOA5 (apolipoprotein A5)
- APOB (apolipoprotein B)
- APOC3 (apolipoprotein C3)
- APOE (apolipoprotein E)
- CD36 (CD36 molecule (CD36 blood group))
- CEL (carboxyl ester lipase)
- CES1 (carboxylesterase 1)
- CETP (cholesteryl ester transfer protein)
- CPT1A (carnitine palmitoyltransferase 1A)
- CPT1B (carnitine palmitoyltransferase 1B)
- CPT2 (carnitine palmitoyltransferase 2)
- DGAT1 (diacylglycerol O-acyltransferase 1)
- DGAT2 (diacylglycerol O-acyltransferase 2)
- LIPA (lipase A, lysosomal acid type)
- LIPC (lipase C, hepatic type)
- LIPE (lipase E, hormone sensitive type)
- LIPF (lipase F, gastric type)
- LIPG (lipase G, endothelial type)
- LPL (lipoprotein lipase)
- MGLL (monoglyceride lipase)
- MOGAT1 (monoacylglycerol O-acyltransferase 1)
- MOGAT2 (monoacylglycerol O-acyltransferase 2)
- MOGAT3 (monoacylglycerol O-acyltransferase 3)
- MTTP (microsomal triglyceride transfer protein)
- P4HB (prolyl 4-hydroxylase subunit beta)
- PLB1 (phospholipase B1)
- PNLIP (pancreatic lipase)
- PNLIPRP1 (pancreatic lipase related protein 1)
- PNLIPRP2 (pancreatic lipase related protein 2 (gene/pseudogene))
- PNPLA3 (patatin like domain 3, 1-acylglycerol-3-phosphate O-acyltransferase)
- PNPLA4 (patatin like domain 4, phospholipase and triacylglycerol lipase)
- SLC27A1 (solute carrier family 27 member 1)
